# mannosyl-inositol phosphorylceramide phospholipase activity

Organism: Candidozyma auris
Source: Gene Ontology annotations
Aspect: molecular function
Evidence codes: IEA electronic annotation

Catalysis of the reaction: mannosyl-inositol phosphorylceramide + H2O = C26-phytoceramide + mannosylphosphorylinositol.

Genes annotated directly (1):
- B9J08_004259: enables, IEA

Identifier: GO:0052714
Parent terms: is a inositol phosphorylceramide phospholipase activity
